Relations of Homo sapiens PDGFRL in MSigDB transcription factor motif sets, through Pathway Commons

PDGFRL has its expression controlled by CEBPB; HLF; RXRB.